# lateral inhibition (GO:0046331)

Organism: Homo sapiens
Source: miEAA, GO Annotations indirect mature

microRNAs (3):
hsa-miR-335-5p, hsa-miR-130b-3p, hsa-miR-34a-5p
